# SMN-Sm protein complex (GO:0034719)

Organism: Mus musculus
Source: miEAA, GO Annotations indirect mature

microRNAs (11):
- mmu-miR-129-2-3p
- mmu-miR-1971
- mmu-miR-129-1-3p
- mmu-miR-1981-5p
- mmu-miR-3085-3p
- mmu-miR-1896
- mmu-miR-590-3p
- mmu-miR-325-3p
- mmu-miR-5125
- mmu-miR-3110-5p
- mmu-miR-3064-5p
